WDR76 (Homo sapiens): relations recorded in curated interaction databases

WDR76 interacts with ACAA2 (BioGRID) [PMID 31353912]; ACTB (BioGRID) [PMID 31353912]; ACTBL2 (BioGRID) [PMID 31353912]; ACTG1 (BioGRID) [PMID 31353912]; ACTL6A (BioGRID) [PMID 31353912]; AGRN (BioGRID) [PMID 31353912]; AIFM1 (BioGRID) [PMID 31353912]; ANAPC1 (BioGRID) [PMID 27248496]; ANAPC7 (BioGRID) [PMID 27248496]; ANXA2 (BioGRID) [PMID 31353912]; AP3B1 (BioGRID) [PMID 27248496]; AP4M1 (IntAct/BioGRID) [PMID 26496610]; APOBEC3C (BioGRID) [PMID 27248496]; ATAD2 (BioGRID) [PMID 31353912]; ATF1 (BioGRID) [PMID 31353912]; ATP1A1 (BioGRID) [PMID 27248496, 31353912]; ATP5F1A (BioGRID) [PMID 31353912]; ATP5F1B (BioGRID) [PMID 31353912]; BAG2 (BioGRID) [PMID 25817432]; BASP1 (BioGRID) [PMID 27248496]; BAX (BioGRID) [PMID 31353912]; BRD2 (BioGRID) [PMID 27248496]; BRD3 (BioGRID) [PMID 31353912]; BRD7 (BioGRID) [PMID 27248496]; C1QBP (BioGRID) [PMID 25817432, 31353912].
WDR76 interacts with CAD (BioGRID) [PMID 31353912]; CALM1 (BioGRID) [PMID 27248496, 31353912]; CALM2 (BioGRID) [PMID 27248496, 31353912]; CALM3 (BioGRID) [PMID 27248496, 31353912]; CAMK2A (BioGRID) [PMID 33961781]; CAMK2D (IntAct/BioGRID) [PMID 27248496, 28514442, 33961781]; CAPZA2 (IntAct/BioGRID) [PMID 26496610]; CBX1 (IntAct/BioGRID) [PMID 26496610, 27248496, 31353912]; CBX3 (BioGRID) [PMID 27248496, 31353912]; CBX5 (BioGRID) [PMID 31353912]; CCDC71 (BioGRID) [PMID 34780483]; CCT2 (BioGRID) [PMID 25817432, 27248496, 31353912, 33961781]; CCT3 (BioGRID) [PMID 25817432, 31353912]; CCT4 (BioGRID) [PMID 25817432]; CCT5 (BioGRID) [PMID 25817432, 31353912]; CCT6A (BioGRID) [PMID 31353912]; CCT7 (BioGRID) [PMID 25817432, 31353912]; CCT8 (BioGRID) [PMID 25817432]; CELF1 (BioGRID) [PMID 27248496]; CETN2 (BioGRID) [PMID 27248496, 31353912]; CHAMP1 (BioGRID) [PMID 27248496]; CHD4 (BioGRID) [PMID 31353912]; CHD7 (BioGRID) [PMID 27248496]; CHD8 (BioGRID) [PMID 31353912]; CKB (BioGRID) [PMID 31353912].
WDR76 interacts with CNOT1 (BioGRID) [PMID 27248496]; COPB1 (BioGRID) [PMID 27248496]; CPSF2 (BioGRID) [PMID 27248496]; CPSF6 (BioGRID) [PMID 31353912]; CPSF7 (BioGRID) [PMID 31353912]; CPVL (BioGRID) [PMID 31353912]; CSE1L (BioGRID) [PMID 27248496, 31353912]; CSNK2B (BioGRID) [PMID 35271311]; CTNNA1 (BioGRID) [PMID 31353912]; CUL3 (BioGRID) [PMID 25011449]; CUL4A (IntAct/BioGRID) [PMID 17041588, 30655611]; CUL4B (IntAct/BioGRID) [PMID 17041588]; CWC27 (BioGRID) [PMID 31353912]; DBN1 (BioGRID) [PMID 27248496, 31353912]; DCAF8 (BioGRID) [PMID 32703400, 33288900]; DDB1 (BioGRID) [PMID 27248496, 31353912]; DDB2 (BioGRID) [PMID 27248496]; DDRGK1 (BioGRID) [PMID 32807901]; DDX1 (BioGRID) [PMID 27248496, 31353912]; DDX24 (BioGRID) [PMID 27248496]; DDX52 (BioGRID) [PMID 27248496, 31353912]; DHRS2 (BioGRID) [PMID 31353912]; DHX9 (BioGRID) [PMID 27248496, 31353912]; DLD (BioGRID) [PMID 31353912]; DNAJA1 (BioGRID) [PMID 27248496, 31353912].
WDR76 interacts with DNAJA2 (BioGRID) [PMID 27248496, 31353912, 33961781]; DNAJC10 (BioGRID) [PMID 31353912]; DNM2 (BioGRID) [PMID 27248496, 31353912]; DPY30 (BioGRID) [PMID 27248496]; DSP (BioGRID) [PMID 31353912]; DYNC1I2 (BioGRID) [PMID 27248496]; E2F4 (BIND) [PMID 11799066]; EDC4 (BioGRID) [PMID 27248496, 31353912]; EEA1 (BioGRID) [PMID 27248496, 31353912]; EGFL7 (BioGRID) [PMID 31353912]; EIF3E (BioGRID) [PMID 27248496]; EIF4A3 (BioGRID) [PMID 27248496, 31353912]; EMILIN3 (BioGRID) [PMID 31353912]; EP400 (BioGRID) [PMID 27248496]; EPB41L2 (BioGRID) [PMID 27248496, 31353912]; EPHB4 (IntAct/BioGRID) [PMID 35384245]; EPPK1 (BioGRID) [PMID 27248496, 31353912]; EXOC2 (BioGRID) [PMID 27248496, 31353912]; EXOC3 (BioGRID) [PMID 27248496]; EZH2 (IntAct/BioGRID) [PMID 26496610]; FBL (BioGRID) [PMID 27248496, 31353912]; FBN1 (BioGRID) [PMID 31353912]; FBN2 (BioGRID) [PMID 31353912]; FEN1 (BioGRID) [PMID 25817432]; FLNA (BioGRID) [PMID 31353912, 37689310].
WDR76 interacts with FLNB (BioGRID) [PMID 31353912]; FN1 (BioGRID) [PMID 31353912]; FRAS1 (BioGRID) [PMID 31353912]; FREM2 (BioGRID) [PMID 31353912]; FTL (BioGRID) [PMID 33961781]; FUS (BioGRID) [PMID 31353912]; FXR1 (BioGRID) [PMID 25817432]; GAN (IntAct/BioGRID) [PMID 28514442, 31353912, 33961781]; GCN1 (BioGRID) [PMID 31353912]; GFOD1 (BioGRID) [PMID 26186194]; GNB1 (BioGRID) [PMID 31353912]; GTF2I (BioGRID) [PMID 31353912]; GTF3C1 (BioGRID) [PMID 27248496, 31353912]; GTF3C3 (BioGRID) [PMID 27248496]; GTF3C4 (BioGRID) [PMID 27248496]; H1-2 (BioGRID) [PMID 31353912]; H2AC18 (BioGRID) [PMID 27248496, 31353912]; H2AC19 (BioGRID) [PMID 27248496, 31353912]; H2AC4 (BioGRID) [PMID 27248496, 33961781]; H2AC6 (BioGRID) [PMID 31353912]; H2AC8 (BioGRID) [PMID 27248496, 33961781]; H2AZ1 (BioGRID) [PMID 27248496]; H2BC10 (IntAct/BioGRID) [PMID 25281560]; H2BC11 (BioGRID) [PMID 27248496]; H2BC12 (BioGRID) [PMID 27248496].
WDR76 interacts with H2BC17 (BioGRID) [PMID 27248496]; H2BC21 (BioGRID) [PMID 35271311]; H2BC4 (IntAct/BioGRID) [PMID 25281560]; H2BC5 (BioGRID) [PMID 27248496]; H2BC6 (IntAct/BioGRID) [PMID 25281560]; H2BC7 (IntAct/BioGRID) [PMID 25281560]; H2BC8 (IntAct/BioGRID) [PMID 25281560]; H3-3A (BioGRID) [PMID 27248496, 31353912, 36089195]; H3-3B (BioGRID) [PMID 27248496, 31353912, 36089195]; H3-7 (IntAct/BioGRID) [PMID 28514442]; H3C1 (IntAct/BioGRID) [PMID 25281560, 27248496, 31353912, 36089195]; H3C10 (IntAct/BioGRID) [PMID 25281560, 27248496, 31353912, 36089195]; H3C11 (IntAct/BioGRID) [PMID 25281560, 27248496, 31353912, 36089195]; H3C12 (IntAct/BioGRID) [PMID 25281560, 27248496, 31353912, 36089195]; H3C13 (BioGRID) [PMID 27248496, 31353912]; H3C14 (BioGRID) [PMID 27248496, 31353912]; H3C15 (BioGRID) [PMID 27248496, 31353912]; H3C2 (IntAct/BioGRID) [PMID 25281560, 27248496, 31353912, 36089195]; H3C3 (IntAct/BioGRID) [PMID 25281560, 27248496, 31353912, 36089195]; H3C4 (IntAct/BioGRID) [PMID 25281560, 27248496, 31353912, 36089195]; H3C6 (IntAct/BioGRID) [PMID 25281560, 27248496, 31353912, 36089195]; H3C7 (IntAct/BioGRID) [PMID 25281560, 27248496, 31353912, 36089195]; H3C8 (IntAct/BioGRID) [PMID 25281560, 27248496, 31353912, 36089195]; H4C1 (BioGRID) [PMID 27248496, 30804502, 31353912]; H4C11 (BioGRID) [PMID 27248496, 30804502, 31353912].
WDR76 interacts with H4C12 (BioGRID) [PMID 27248496, 30804502, 31353912]; H4C13 (BioGRID) [PMID 27248496, 30804502, 31353912]; H4C14 (BioGRID) [PMID 27248496, 30804502, 31353912]; H4C15 (BioGRID) [PMID 27248496, 30804502, 31353912]; H4C16 (BioGRID) [PMID 27248496, 30804502, 31353912]; H4C2 (BioGRID) [PMID 27248496, 30804502, 31353912]; H4C3 (BioGRID) [PMID 27248496, 30804502, 31353912]; H4C4 (BioGRID) [PMID 27248496, 30804502, 31353912]; H4C5 (BioGRID) [PMID 27248496, 30804502, 31353912]; H4C6 (BioGRID) [PMID 27248496, 30804502, 31353912]; H4C8 (BioGRID) [PMID 27248496, 30804502, 31353912]; H4C9 (BioGRID) [PMID 27248496, 30804502, 31353912]; HADHA (BioGRID) [PMID 27248496, 31353912]; HDAC1 (BioGRID) [PMID 31353912]; HELLS (IntAct/BioGRID) [PMID 25817432, 28514442, 31353912, 33288900, 33961781, 37689310]; HLTF (BioGRID) [PMID 27248496]; HMGB1 (BioGRID) [PMID 25817432]; HMGN5 (BioGRID) [PMID 35271311]; HNRNPA0 (BioGRID) [PMID 27248496, 31353912]; HNRNPA2B1 (BioGRID) [PMID 27248496]; HNRNPA3 (BioGRID) [PMID 27248496]; HNRNPAB (BioGRID) [PMID 27248496, 31353912]; HNRNPC (BioGRID) [PMID 27248496, 31353912]; HNRNPD (BioGRID) [PMID 27248496, 31353912]; HNRNPDL (BioGRID) [PMID 31353912].
WDR76 interacts with HNRNPLL (BioGRID) [PMID 31353912]; HNRNPM (BioGRID) [PMID 31353912]; HNRNPUL1 (BioGRID) [PMID 27248496]; HRAS (BioGRID) [PMID 30655611]; HSD17B10 (BioGRID) [PMID 31353912]; HSP90AA1 (BioGRID) [PMID 25817432]; HSP90B1 (BioGRID) [PMID 27248496]; HSPA1A (BioGRID) [PMID 27248496, 31353912]; HSPA1B (BioGRID) [PMID 27248496, 31353912]; HSPA4L (BioGRID) [PMID 27248496, 31353912]; HSPA5 (BioGRID) [PMID 31353912]; HSPA7 (BioGRID) [PMID 27248496, 31353912]; HSPA8 (BioGRID) [PMID 27248496, 31353912]; HSPA9 (BioGRID) [PMID 31353912]; HSPD1 (BioGRID) [PMID 31353912]; HSPG2 (BioGRID) [PMID 31353912]; HSPH1 (BioGRID) [PMID 27248496]; IARS1 (BioGRID) [PMID 27248496]; IGHM (BioGRID) [PMID 33961781]; IKZF1 (IntAct/BioGRID) [PMID 28514442, 33961781]; IMPDH1 (IntAct/BioGRID) [PMID 28514442, 33961781]; INTS1 (BioGRID) [PMID 27248496]; INTS14 (BioGRID) [PMID 27248496]; INTS3 (BioGRID) [PMID 31353912]; IWS1 (BioGRID) [PMID 31353912].
WDR76 interacts with KCNE3 (BioGRID) [PMID 33961781]; KDM1A (BioGRID) [PMID 31353912]; KIF11 (BioGRID) [PMID 27248496]; KLHL40 (BioGRID) [PMID 33961781]; KRAS (BioGRID) [PMID 30655611]; KRT18 (BioGRID) [PMID 27248496, 31353912]; KRT19 (BioGRID) [PMID 27248496, 31353912]; KRT8 (BioGRID) [PMID 27248496, 31353912]; LAMA5 (BioGRID) [PMID 31353912]; LAMB1 (BioGRID) [PMID 31353912]; LAMB2 (BioGRID) [PMID 31353912]; LAMC1 (BioGRID) [PMID 31353912]; LARS1 (BioGRID) [PMID 27248496]; LCOR (IntAct/BioGRID) [PMID 26496610]; LIG3 (IntAct/BioGRID) [PMID 27248496, 28514442]; LMNA (BioGRID) [PMID 27248496, 31353912]; LMNB1 (BioGRID) [PMID 31353912]; LONP1 (BioGRID) [PMID 31353912]; LRFN4 (BioGRID) [PMID 33961781]; LRP1 (BioGRID) [PMID 31353912]; LRPPRC (BioGRID) [PMID 27248496, 31353912]; LRRC59 (BioGRID) [PMID 25817432]; MACROH2A1 (BioGRID) [PMID 27248496, 31353912]; MACROH2A2 (BioGRID) [PMID 31353912]; MAGEB2 (BioGRID) [PMID 33961781].
WDR76 interacts with MAP1B (BioGRID) [PMID 27248496, 31353912]; MAX (BioGRID) [PMID 31353912]; MCC (BioGRID) [PMID 33961781]; MCCC2 (BioGRID) [PMID 37689310]; MCM4 (BioGRID) [PMID 27248496]; MCM5 (BioGRID) [PMID 31353912]; MCM7 (BioGRID) [PMID 27248496]; MDN1 (BioGRID) [PMID 27248496, 31353912]; MFAP2 (BioGRID) [PMID 31353912]; MKI67 (IntAct/BioGRID) [PMID 26949251]; MRTO4 (BioGRID) [PMID 31353912]; MSH2 (BioGRID) [PMID 31353912]; MSH3 (BioGRID) [PMID 27248496, 31353912]; MSH6 (BioGRID) [PMID 31353912]; MTA1 (BioGRID) [PMID 31353912]; MYH10 (BioGRID) [PMID 27248496, 31353912]; MYH9 (IntAct/BioGRID) [PMID 26496610, 31353912]; MYL12B (BioGRID) [PMID 31353912]; NAP1L1 (BioGRID) [PMID 27248496]; NCAPH (BioGRID) [PMID 27248496, 31353912]; NCBP1 (BioGRID) [PMID 31353912]; NELFE (BioGRID) [PMID 31353912]; NID2 (BioGRID) [PMID 31353912]; NME2 (BioGRID) [PMID 27248496, 31353912]; NONO (BioGRID) [PMID 31353912].
WDR76 interacts with NOP56 (BioGRID) [PMID 27248496, 31353912]; NOP58 (BioGRID) [PMID 27248496, 31353912]; NPNT (BioGRID) [PMID 31353912]; NRAS (BioGRID) [PMID 30655611]; NUDT21 (BioGRID) [PMID 25817432]; NUMA1 (BioGRID) [PMID 27248496, 31353912, 35271311]; OGDH (BioGRID) [PMID 31353912]; ORC3 (BioGRID) [PMID 27248496]; P4HB (BioGRID) [PMID 31353912]; PABPC4 (BioGRID) [PMID 27248496]; PARP1 (IntAct/BioGRID) [PMID 25817432, 27248496, 28514442, 31353912]; PARP2 (IntAct/BioGRID) [PMID 28514442]; PBRM1 (BioGRID) [PMID 27248496, 31353912]; PCBP1 (BioGRID) [PMID 31353912]; PCCB (BioGRID) [PMID 37689310]; PCGF6 (BioGRID) [PMID 26186194]; PCNA (BioGRID) [PMID 27248496]; PDS5A (BioGRID) [PMID 27248496]; PGRMC1 (BioGRID) [PMID 31353912]; PHF6 (BioGRID) [PMID 27248496]; PHIP (BioGRID) [PMID 31353912]; PICALM (BioGRID) [PMID 31353912]; PIPSL (BioGRID) [PMID 33961781]; PLEC (BioGRID) [PMID 31353912]; PLEKHA4 (BioGRID) [PMID 31091453].
WDR76 interacts with PLOD3 (BioGRID) [PMID 31353912]; POGZ (BioGRID) [PMID 31353912]; POLDIP3 (BioGRID) [PMID 27248496]; POLR1A (BioGRID) [PMID 27248496, 31353912]; POLR1B (BioGRID) [PMID 31353912]; POLR1C (BioGRID) [PMID 31353912]; POLR2A (BioGRID) [PMID 31353912]; POLR2B (BioGRID) [PMID 31353912]; PPIB (BioGRID) [PMID 25817432]; PPP1R10 (BioGRID) [PMID 31353912]; PPP2R1A (BioGRID) [PMID 27248496]; PRDX3 (BioGRID) [PMID 27248496]; PRKAR2A (BioGRID) [PMID 27248496]; PRKDC (BioGRID) [PMID 27248496, 31353912]; PRMT1 (BioGRID) [PMID 27248496]; PRPF31 (BioGRID) [PMID 27248496]; PRPS2 (BioGRID) [PMID 33961781]; PSME1 (BioGRID) [PMID 33961781]; PSPC1 (BioGRID) [PMID 31353912]; PTBP1 (BioGRID) [PMID 31353912]; PURA (BioGRID) [PMID 27248496, 31353912]; QARS1 (BioGRID) [PMID 27248496]; RACK1 (BioGRID) [PMID 25817432, 31353912]; RAD23B (BioGRID) [PMID 27248496, 31353912]; RAF1 (BioGRID) [PMID 36244648].
WDR76 interacts with RANBP2 (BioGRID) [PMID 27248496]; RANGAP1 (BioGRID) [PMID 27248496]; RBBP4 (BioGRID) [PMID 31353912]; RBBP5 (BioGRID) [PMID 27248496]; RBBP7 (BioGRID) [PMID 31353912]; RBM10 (BioGRID) [PMID 27248496]; RBM39 (BioGRID) [PMID 31353912]; RCC2 (BioGRID) [PMID 31353912]; RCN2 (BioGRID) [PMID 31353912]; RDX (BioGRID) [PMID 31353912]; RFC1 (BioGRID) [PMID 27248496, 31353912]; RPA1 (BioGRID) [PMID 27248496, 31353912]; RPA2 (BioGRID) [PMID 27248496, 31353912]; RPA3 (BioGRID) [PMID 27248496, 31353912]; RPL22 (BioGRID) [PMID 25817432]; RPL4 (BioGRID) [PMID 33961781]; RPRD1B (BioGRID) [PMID 27248496]; RPS17 (BioGRID) [PMID 25817432]; RPS18 (BioGRID) [PMID 25817432]; RPS23 (BioGRID) [PMID 25817432]; RPS25 (BioGRID) [PMID 25817432]; RPSA (BioGRID) [PMID 25817432, 31353912]; RRP12 (BioGRID) [PMID 27248496, 31353912]; RTCB (BioGRID) [PMID 27248496]; RTRAF (BioGRID) [PMID 27248496].
WDR76 interacts with RUNX1 (BioGRID) [PMID 28533407]; S100A2 (BioGRID) [PMID 33961781]; SEC61A1 (BioGRID) [PMID 31353912]; SF3B3 (BioGRID) [PMID 31353912]; SFPQ (BioGRID) [PMID 31353912]; SHMT2 (BioGRID) [PMID 31353912]; SIRT1 (BioGRID) [PMID 31353912, 33961781]; SLC25A3 (BioGRID) [PMID 31353912]; SLC25A5 (BioGRID) [PMID 31353912]; SLC31A1 (BioGRID) [PMID 33961781]; SLX9 (BioGRID) [PMID 34780483]; SMARCA5 (BioGRID) [PMID 27248496]; SMARCC2 (BioGRID) [PMID 31353912]; SMARCE1 (BioGRID) [PMID 31353912]; SMC1A (BioGRID) [PMID 31353912]; SMC3 (BioGRID) [PMID 31353912]; SMC4 (BioGRID) [PMID 27248496]; SMCHD1 (BioGRID) [PMID 27248496]; SNRNP200 (BioGRID) [PMID 31353912]; SPIN1 (BioGRID) [PMID 31353912]; SPIN2B (BioGRID) [PMID 26186194, 31353912]; SPTAN1 (BioGRID) [PMID 27248496, 31353912]; SPTBN1 (BioGRID) [PMID 27248496, 31353912]; SRRM2 (BioGRID) [PMID 25817432]; SRSF1 (BioGRID) [PMID 31353912].
WDR76 interacts with SRSF3 (BioGRID) [PMID 31353912]; SSBP1 (BioGRID) [PMID 27248496, 31353912]; SSRP1 (IntAct/BioGRID) [PMID 25817432, 28514442]; SUGT1 (IntAct/BioGRID) [PMID 25036637, 25817432]; SUPT16H (IntAct/BioGRID) [PMID 28514442]; SUPT5H (BioGRID) [PMID 31353912]; SYNCRIP (BioGRID) [PMID 27248496, 31353912]; TAF1 (BioGRID) [PMID 27248496]; TAF5 (BioGRID) [PMID 27248496]; TCP1 (BioGRID) [PMID 31353912]; THSD4 (BioGRID) [PMID 31353912]; TIMM13 (BioGRID) [PMID 27248496]; TINAGL1 (BioGRID) [PMID 31353912]; TNFRSF1B (BioGRID) [PMID 33961781]; TNPO2 (BioGRID) [PMID 27248496, 31353912]; TOP1 (BioGRID) [PMID 31353912]; TRIM52 (BioGRID) [PMID 33961781]; TRIP12 (BioGRID) [PMID 27248496]; TRRAP (BioGRID) [PMID 27248496, 31353912]; TUBA1A (BioGRID) [PMID 31353912]; TUBA1B (BioGRID) [PMID 31353912]; TUBA1C (BioGRID) [PMID 27248496, 31353912]; TUBB (BioGRID) [PMID 27248496, 31353912]; TUBB2A (BioGRID) [PMID 31353912]; TUBB2B (BioGRID) [PMID 31353912].
WDR76 interacts with TUBB4A (BioGRID) [PMID 31353912]; TUBB4B (BioGRID) [PMID 27248496, 31353912]; TUFM (BioGRID) [PMID 31353912]; U2SURP (BioGRID) [PMID 27248496]; UBA1 (BioGRID) [PMID 27248496]; UBQLN1 (BioGRID) [PMID 27248496]; UBQLN4 (BioGRID) [PMID 27248496]; USP48 (BioGRID) [PMID 27248496, 33903120]; USP7 (BioGRID) [PMID 27248496, 31353912]; UTRN (BioGRID) [PMID 27248496]; VARS1 (BioGRID) [PMID 27248496]; VCAN (BioGRID) [PMID 31353912]; VIM (BioGRID) [PMID 27248496, 31353912]; VWA8 (BioGRID) [PMID 31353912]; WWP2 (BioGRID) [PMID 31353912]; XPC (IntAct/BioGRID) [PMID 27248496, 28514442, 31353912]; XPO1 (BioGRID) [PMID 27248496]; XRCC5 (BioGRID) [PMID 25817432, 27248496, 31353912]; XRCC6 (BioGRID) [PMID 25817432, 27248496, 31353912]; YARS1 (BioGRID) [PMID 27248496]; YBX1 (BioGRID) [PMID 27248496, 31353912]; YWHAB (BioGRID) [PMID 27248496]; YWHAQ (BioGRID) [PMID 27248496]; YWHAZ (BioGRID) [PMID 27248496]; ZC3HAV1 (BioGRID) [PMID 25817432].
WDR76 interacts with ZFR (BioGRID) [PMID 27248496, 31353912]; ZMYND8 (BioGRID) [PMID 27248496]; ZNRD2 (IntAct/BioGRID) [PMID 28514442, 33961781].